GO0031083 bloc 1 complex
Rattus norvegicus, miEAA, miRWalk GO mature

microRNAs (2):
- rno-miR-146a-5p
- rno-miR-128-3p
